Organism: Sus scrofa
Source: Gene Ontology annotations
Aspect: biological process
Evidence codes: IEA electronic annotation

Genes annotated directly: involved in, IEA (5):
IFNB1 PREX1 RASGRP1 KIT TLR4

Further genes annotated to more specific terms (278):
RAG1, KMT2A, SLAMF9, TNF, CXCL8, ATM, SLC39A7, IFN-ALPHA-15, MSN, CD40, CD22, CD3E, SLC18A2, IKZF3, NCR3, PDP2, PRF1, RNF8, CRACR2A, ICAM1, LY6D, AIRE, GPHRA, IFNG, FLT3,
IFN-OMEGA-7, CD3G, SLA2, ENTPD7, CD8A, GAPT, STXBP3, AP3B1, FYN, IFN-DELTA-6, PPBP, RHOA, EXOSC6, IFN-OMEGA-5, EMP2, SMC2, CORO1A, A0A287B199, IL2RG, WNK4, PHF14, SMC4, TRAF2, DLL4, MALT1,
SLAMF1, CXCR5, PTPRC, VAMP7, HAVCR2, A0A4X1W6J7, SLAMF6, ASCL2, ADGRG3, SHH, BTK, A0A8W4F7R3, ICOS, C5AR1, FOXN1, LBP, SBNO2, CLNK, NFIL3, LOC100520680, TREM2, BATF3, NFKBIZ, PTPN6, STOML2,
IL13, IFN-ALPHA-10, TBX21, CD86, NHEJ1, EOMES, KLRK1, CHGA, PCYT1A, PLXNA1, ATP11C, IL12B, SH2D1A, TYROBP, LOC100513868, GPR15LG, TNFSF18, PTK2B, HYAL2, LOC110260994, CXCL13, JAK2, MDK, SCN11A, STAT3,
AMCF-II, MFNG, STAT5A, LEP, GPS2, PBX1, LOC100155760, IRF2BP2, SOX4, FCER1G, USP44, PIK3CD, FCER1A, ZBTB46, A0A287BFR1, CD244, MS4A1, ENPP3, CXCL2, BATF, CD2, UBD, ZBTB7A, CSF2, CTSV,
DYSF, A0A5G2QMF6, CD3D, CD84, STAT5B, TPD52, STXBP2, BAG6, PHB1, DNASE1, ADAM17, ADA, CXCL9, SCRIB, CD44, KMT2E, DOCK10, IKZF1, MTOR, POU2AF1, LOC100156074, IL10, LRRC8A, GNAQ, ADAM10,
JAG2, A0A8W4F6C3, TOX, EPHB2, TMEM98, NOC4L, ITK, IFN-DELTA-2, F2RL1, CXCL11, FLT3LG, HSH2D, BATF2, CD28, CD70, SPN, CEBPG, ATF2, DPP4, TGFB1, RELB, CD74, LCK, RHOH, SPIB,
ELF4, MEN1, GJA1, PIK3R1, CD4, IL6, EXOSC3, IL4, RBX1, CRTC3, RABL3, EBI3, NMI, THEMIS, CX3CR1, CD48, LAT2, GRP, SYK, DNASE1L3, RSAD2, ST3GAL1, IL2, LCP2, C1QA,
NCK1, CD79B, DCAF1, IL6R, GATA3, CDH17, CD6, PYCARD, VAMP8, LOC100525396, SLAMF7, GLI3, P49879, TMIGD2, HSPD1, CCL19, IL15, CD40LG, LAG3, CXCL10, EDN2, RAG2, CD79A, VAV1, IFN-ALPHA-1,
IFN-ALPHA-8, CCL3L1, MEF2C, LOC100156936, SEMA4A, STX11, LOC100737904, LFNG, PDCD5, CHD7, RIPK3, TNFSF8, LEPR, SLC25A5, ANXA1, CLU, SANBR, TBK1, DCSTAMP, IFN-OMEGA-2, C3, RAB44, IL21, PECAM1, CAMK4,
LY9, INS, IFNE, AXL, LYL1, FNIP1, LAX1, CTPS1, AGER, CD276, NLRC3, AZU1, PLCG2, A0A5G2QHB7, PRR7, IRF4, APP, TREML2, FOXP3, GPR183, ZBTB7B, CD81, IFI35, SCART1, ITGAL,
DLL1, CD19, ADAM9

GO term: leukocyte activation
A change in morphology and behavior of a leukocyte resulting from exposure to a specific antigen, mitogen, cytokine, cellular ligand, or soluble factor.
Identifier: GO:0045321
Synonyms: immune cell activation; leucocyte activation
Parent terms: is a cell activation; is a immune system process
Child terms with annotated genes: leukocyte activation involved in inflammatory response (12); plasmacytoid dendritic cell activation (1); myeloid leukocyte activation (75); leukocyte activation involved in immune response (101); lymphocyte activation (217)
